Organism: Homo sapiens
Source: Gene Ontology annotations
Aspect: biological process
Evidence codes: IEA electronic annotation; ISS sequence or structural similarity

Genes annotated directly (2):
- FOXB1 (forkhead box B1): involved in, ISS; IEA
- ID2 (inhibitor of DNA binding 2): involved in, ISS; IEA

GO term: epithelial cell differentiation involved in mammary gland alveolus development
The process in which a relatively unspecialized epithelial cell becomes a more specialized epithelial cell of the mammary gland alveolus.
Identifier: GO:0061030
Parent terms: is a mammary gland epithelial cell differentiation; part of mammary gland alveolus development
